# ager

Organism: Homo sapiens
Source: Harmonizome dataset GeneRIF Biological Term Annotations
Set type: biological term
Association: gene-biological term associations from literature-supported statements describing functions of genes
Measurement: association by literature curation

advanced glycosylation end product-specific receptor. The advanced glycosylation end product (AGE) receptor encoded by this gene is a member of the immunoglobulin superfamily of cell surface receptors. It is a multiligand receptor, and besides AGE, interacts with other molecules implicated in homeostasis, development, and inflammation, and certain diseases, such as diabetes and Alzheimer's disease. Many alternatively spliced transcript variants encoding different isoforms, as well as non-protein-coding variants, have been described for this gene (PMID:18089847). [provided by RefSeq, May 2011] (NCBI Entrez Gene Database, 177)

Genes (18):
- AGER (advanced glycosylation end-product specific receptor)
- ECE1 (endothelin converting enzyme 1)
- ECE2 (endothelin converting enzyme 2)
- GSTCD (glutathione S-transferase C-terminal domain containing)
- HTR4 (5-hydroxytryptamine receptor 4)
- LRP1 (LDL receptor related protein 1)
- LTA (lymphotoxin alpha)
- MMEL1 (membrane metalloendopeptidase like 1)
- MMP3 (matrix metallopeptidase 3)
- MMP9 (matrix metallopeptidase 9)
- NR1H2 (nuclear receptor subfamily 1 group H member 2)
- NR1H3 (nuclear receptor subfamily 1 group H member 3)
- PLAT (plasminogen activator, tissue type)
- PLG (plasminogen)
- THSD4 (thrombospondin type 1 domain containing 4)
- TNF (tumor necrosis factor)
- TNS1 (tensin 1)
- TTR (transthyretin)
